Organism: Homo sapiens
Source: ChEA3 tissue library, liver
Content: genes co-expressed with the factor in samples of this tissue

Co-expressed genes (300):
PARGP1, HAPSTR1, BMS1P4, ULK4P2, SLC30A5, RBBP4P2, ZNF705EP, FAM91A1, ENPP7P4, YTHDF3, XX-FW81066F1.2, MRPL35P3, AC004381.8, CTD-2666L21.1, RP11-100G15.12, HNRNPA1P62, SPINK7, CLDN34, RP11-403I13.4, RP3-465N24.5, CCDC179, RP11-84A14.6, BMS1P21, RP11-508N22.9, STRIP1,
RP13-210D15.4, PCBP2P1, RP11-369J21.13, FAM25A, AC007389.1, TEX12, SCAMP1, HCG22, RP11-128B16.5, SCGB1A1, RP5-937E21.8, GPR79P, BMS1P2, IMPA1P1, PSPC1P1, CTD-2313N18.7, H3P4, GLUD1P6, HSFY2, RP11-343C2.7, RP11-382B18.5, PKD1L3, AC005779.2, CTD-2547E10.6, UBE2L2,
PGBD4P3, AC007228.8, ST13P5, RP11-741G21.1, CLCP1, OR5AK2, AP002884.2, RP11-157L3.6, BP-2171C21.2, CLCA4, SIGLEC22P, AC092798.2, FAM238A, PPP1R2P2, RPS21P4, AC092835.2, FAM91A3P, PDXDC1, RP11-23J9.7, API5P2, CEP164P1, LMAN1L, ST3GAL1P1, CCPG1, RP11-343C2.9,
ZP3RP, RP11-23J9.6, RP11-407P15.1, RP11-403I13.9, RP11-342A23.1, FADS2B, TSSK1B, RP11-73B2.6, MUC22, HNRNPA1P7, BMS1P7, IDI2, AL365273.1, AC213203.1, PFN1P3, TRIM26BP, ADAM20P1, CALML3, PSMB3P2, AC010642.2, RP11-15B24.3, VPS11, LRRC77P, GNRHR, RP11-553K23.2,
RP11-1221G12.2, AC018735.1, CTD-2285G11.1, RPL13P6, RP11-25H11.1, RP11-69H7.2, PRIM2, OR2C3, FGF10, PCBP2, ASB15, RP11-505K9.4, AC010547.9, SMURF2P1, RPL23AP51, RP11-697N18.3, OFD1P6Y, RP4-614O4.11, SLC6A21P, RP11-475I24.9, FBP2, OR6M3P, GOLGA8M, C3orf80, DEFB109D,
RP11-98L12.2, MED28P7, NUS1P2, MIPEPP3, PFN1P6, ADRB3, ANTXRLP1, HNRNPCP2, RP11-303G3.6, SPTLC1P1, UBXN8, AC023908.1, RP11-212P7.1, RP11-885B4.2, FAM25BP, RP11-77K12.5, HMGN2P28, RP11-478C6.2, RP11-123K3.4, CH17-478G19.2, C5orf67, CASP8AP2, RP11-346J10.2, RP11-702H23.2, NFATC3,
ESRRAP2, IFITM4P, GCSHP3, RP11-274B21.13, RP11-236F9.2, RP3-454G6.2, AC243587.1, HMGN2P5, HMGN2P35, AC130709.1, RPL23AP34, RP11-453E17.3, RP11-605P22.1, CCL27, AC144568.4, RP11-795F19.5, RP11-6B6.3, RP11-10G12.2, OR5BK1P, PDZK1P1, GLUD1P2, FAM238B, CTC-490E21.12, AC018804.6, CFAP99,
BMS1P3, CSNK2A3, RP11-727A23.1, DEFB109B, RP11-262H14.11, AC000095.12, FXYD6-FXYD2, AC025263.3, HMGN2P38, ANKRD7, RP11-206L10.8, LRTM3, RNF2P1, PFN1P4, RP11-143H17.1, MT1CP, SAA2-SAA4, PTCHD3P1, SEC22B, CRNN, CTD-2207L17.1, SUGT1P1, RPSAP41, RP11-27I1.4, RP11-611O2.3,
AC073135.8, CICP6, ANKRD20A17P, CTC-312O10.2, ADAD2, ZNF705A, KIAA0040, PARG, CA5B, CHRNB2, ATE1OSP, RP11-403P17.5, RP11-55J15.2, CCDC150P1, DPPA2P3, LA16C-306E5.2, TRGV1, H3-7, PGA5, RP11-1036E20.7, PPP1R2B, OR2A1, RP11-307N16.6, RSU1P3, LINC00674,
RP5-1065J22.4, ULK4P1, OR5AK1P, ABHD16A, FAM90A26, RP11-58C22.1, TSSK2, CC2D2B, VN1R34P, GJA9, DCP1A, KRT78, RP11-353N4.5, AF011889.5, CSPG4P11, FDPSP7, RP11-322E11.6, COX7BP2, HMGB3P20, OR6E1P, RP11-848G14.2, DEFB109A, SEPTIN7P6, RP11-643G16.4, OR5BT1P,
AC093642.5, ZFP92, RP11-295H24.3, ADIPOQ, NUP210P3, RP11-360D2.1, RP11-495P10.10, RP11-1281K21.2, GLUD1P3, RP11-574E24.3, RP11-214K3.25, RP11-74C1.2, RP11-330M2.4, PRSS51, HMGN2P27, SUGT1P3, ZNRF2P2, ABCB1, PPP1R2, PDE4DIPP4, LDHAL6B, RP4-777O23.3, MT1DP, RP11-727A23.8, WASHC2FP,
AC016582.2, SMIM2, HCG27, RP5-1173I20.1, ACSM5P1, CCDC196, IGKJ2, INHCAP, GS1-259H13.13, RP11-15H20.8, EEF1DP2, RP11-295P9.13, OR10J7P, OR6U2P, ERICH6, RP1-37E16.12, ZNF839P1, RP11-903H12.5, NBPF5P, AC010091.1, CTB-20D2.1, POLDIP2, RPL23AP52, GET1P1, ETDB

Transcription factor: ZNF518A (zinc finger protein 518A)
